GO term: zinc efflux transmembrane transporter activity
Species: Mus musculus
Database: Gene Ontology annotations
Description: Enables the transfer of a zinc ion or zinc ions from the inside of the cell to the outside of the cell across a membrane.
Identifier: GO:0022883
Synonyms: zinc efflux permease activity
Parent terms: is a zinc ion transmembrane transporter activity; is a monoatomic cation efflux transmembrane transporter activity
Aspect: molecular function
Evidence codes: IEA electronic annotation; ISO sequence orthology; ISS sequence or structural similarity

Genes annotated directly (2):
- Slc30a5 (solute carrier family 30 (zinc transporter), member 5): enables, ISO
- Slc39a9 (solute carrier family 39 (zinc transporter), member 9): enables, ISS; IEA; ISO
